mRNA 3'-UTR AU-rich region binding
Arabidopsis thaliana, Gene Ontology annotations

Binding to a region containing frequent adenine and uridine bases within the 3' untranslated region of a mRNA molecule or in pre-mRNA intron. The ARE-binding element consensus is UUAUUUAUU. ARE-binding proteins control the stability and/or translation of mRNAs.

Identifier: GO:0035925
Synonyms: adenylate/uridylate-rich element binding; mRNA 3'-UTR adenylate/uridylate-rich element binding
Parent terms: is a mRNA 3'-UTR binding
Aspect: molecular function
Evidence codes: IBA biological aspect of ancestor; IDA direct assay

Genes annotated directly (2):
- UBA1A (RNA-binding (RRM/RBD/RNP motifs) family protein): enables, IDA PMID:12024044
- UBA2A (UBP1-associated protein 2A): enables, IDA PMID:12024044

Genes annotated directly: enables, IBA (5):
- CER7 (3'-5'-exoribonuclease family protein)
- RRP45a (ribonuclease PH45A)
- AT4G25550 (Cleavage/polyadenylation specificity factor, 25kDa subunit)
- CFIM-25 (homolog of CFIM-25)
- AT1G60080 (3'-5'-exoribonuclease family protein)
